GO term: positive regulation of male gonad development
Species: Mus musculus
Database: Gene Ontology annotations
Description: Any process that activates or increases the frequency, rate or extent of male gonad development.
Identifier: GO:2000020
Synonyms: positive regulation of testicular development; positive regulation of testis development
Parent terms: is a positive regulation of gonad development; is a regulation of male gonad development
Regulates: positively regulates male gonad development
Aspect: biological process
Evidence codes: IEA electronic annotation; IGI genetic interaction; IMP mutant phenotype; ISO sequence orthology; ISS sequence or structural similarity

Genes annotated directly (10):
- Zfpm2 (zinc finger protein, multitype 2): involved in, IMP PMID:19301398
- Nr5a1 (nuclear receptor subfamily 5, group A, member 1): involved in, IMP PMID:19301398; ISO; IEA
- Sema3a (sema domain, immunoglobulin domain (Ig), short basic domain, secreted, (semaphorin) 3A): involved in, IMP PMID:22790009
- Eif2s3y (eukaryotic translation initiation factor 2, subunit 3, structural gene Y-linked): acts upstream of or within, IGI with Sry PMID:24263135; IGI with Sry PMID:28339606
- Wt1 (WT1 transcription factor): involved in, IMP PMID:19301398
- Cited2 (Cbp/p300-interacting transactivator, with Glu/Asp-rich carboxy-terminal domain, 2): involved in, IMP PMID:19457926
- Sry (sex determining region of Chr Y): acts upstream of or within, IGI with Eif2s3y PMID:24263135; IGI with Eif2s3y PMID:28339606 | involved in, ISO
- Dmrt1 (doublesex and mab-3 related transcription factor 1): acts upstream of or within, IMP (positively regulates male gonad development) PMID:21775990
- Sox9 (SRY (sex determining region Y)-box 9): involved in, ISS; IEA; ISO
- Dhx37 (DEAH-box helicase 37): involved in, ISO
